Cell type: Schwann cells, Blood
Species: Mus musculus
Database: singleCellBase
Papers: Combined single-cell and spatial transcriptomics reveal the molecular, cellular and spatial bone marrow niche organization | GATA6 mutations in hiPSCs inform mechanisms for maldevelopment of the heart, pancreas, and diaphragm
Tissue: Blood

Markers, PMID 31871321 (2):
Mag, Mog

Markers, PMID 33054971 (1):
Pou5f1
